# GO0003723 rna binding

Organism: Rattus norvegicus
Source: miEAA, miRWalk GO mature

microRNAs (7):
rno-miR-134-5p rno-miR-141-3p rno-miR-144-3p rno-miR-183-5p rno-miR-21-5p rno-miR-450a-5p rno-miR-451-5p
